Organism: Bos taurus
Source: Gene Ontology annotations
Aspect: cellular component
Evidence codes: IBA biological aspect of ancestor; IEA electronic annotation

Genes annotated directly (1):
- BABAM2 (BRISC and BRCA1 A complex member 2): part of, IBA

Genes annotated directly: part of, IEA (5):
BARD1, BRCA1, BRCA2, BRCC3, RAD51

Further genes annotated to more specific terms (36):
A0A3Q1M862, A0AAA9TGT8, ANAPC1, ANAPC10, ANAPC11, ANAPC13, ANAPC15, ANAPC16, ANAPC2, ANAPC4, ANAPC5, ANAPC7, BMI1, CBX2, CBX4, CBX7, CDC16, CDC20, CDC20B, CDC23, CDC26, CDC27, MAD2L2, PCGF1, PCGF2,
PCGF3, PCGF5, PCGF6, PHC1, PHC2, PHC3, RING1, RNF2, SAMD7, UBE2C, UBE2S

GO term: nuclear ubiquitin ligase complex
A ubiquitin ligase complex found in the nucleus.
Identifier: GO:0000152
Parent terms: is a ubiquitin ligase complex; is a nuclear protein-containing complex
Child terms with annotated genes: anaphase-promoting complex (21); BRCA1-BARD1 complex (2); PRC1 complex (15)
